Organism: Danio rerio
Source: Alliance of Genome Resources disease annotations
Evidence codes: IEA electronic annotation

Associated genes (5):
- pnp6: implicated via orthology, IEA based on PNP (Hsa), Pnp (Mmu)
- pnp5a: implicated via orthology, IEA based on PNP (Hsa), Pnp (Mmu)
- pnp4b: implicated via orthology, IEA based on PNP (Hsa), Pnp (Mmu)
- pnp5b: implicated via orthology, IEA based on PNP (Hsa), Pnp (Mmu)
- pnp4a: implicated via orthology, IEA based on Pnp (Mmu)

Disease: purine nucleoside phosphorylase deficiency
A combined T cell and B cell immunodeficiency that is a rare autosomal recessive metabolic disorder that has material basis in mutation in the PNP gene and characterized mainly by decreased T-cell function.
Identifier: DOID:5813
Synonyms: deficiency of inosine phosphorylase; IMMUNODEFICIENCY DUE TO PURINE NUCLEOSIDE PHOSPHORYLASE DEFICIENCY; nucleoside phosphorylase deficiency; PNP deficiency; PNP-RELATED DISORDER
Parent terms: is a autosomal recessive disease; is a combined T cell and B cell immunodeficiency; is a purine-pyrimidine metabolic disorder
